PMC3046427__F2
Homo sapiens, Harmonizome dataset PFOCR Pathway Figure Associations 2024

Beta-Catenin is at the hub of multiple signaling pathways (Pathway Figure Optical Character Recognition, )

Study: PMC3046427
Link: https://pfocr.wikipathways.org/figures/PMC3046427__F2.html
Set type: pathway
Association: protein-pathway associations extracted from figures in published literature
Measurement: association by literature curation

Genes (18):
- PIN1 (peptidylprolyl cis/trans isomerase, NIMA-interacting 1)
- SRC (SRC proto-oncogene, non-receptor tyrosine kinase)
- LRP6 (LDL receptor related protein 6)
- ILK (integrin linked kinase)
- EGFR (epidermal growth factor receptor)
- SIAH1 (siah E3 ubiquitin protein ligase 1)
- PYGO2 (pygopus family PHD finger 2)
- LRP5 (LDL receptor related protein 5)
- CTNNB1 (catenin beta 1)
- ERBB2 (erb-b2 receptor tyrosine kinase 2)
- CCND1 (cyclin D1)
- SKP1 (S-phase kinase associated protein 1)
- NLK (nemo like kinase)
- APC (APC regulator of Wnt signaling pathway)
- EZH2 (enhancer of zeste 2 polycomb repressive complex 2 subunit)
- FER (FER tyrosine kinase)
- GSK3B (glycogen synthase kinase 3 beta)
- SOX17 (SRY-box transcription factor 17)
